Organism: Homo sapiens
Source: GeneSigDB
Tissue: Immune
Study organism: Human
Platform: affy_U133Plus2
Source paper: PMID 20220088, SuppTable11

Genes (1926):
A2ML1 AADAC AADACL2 AAGAB AAMDC AASS ABCA12 ABCB10 ABCC3 ABCC4 ABCD3 ABHD2 ABHD5 ABI2 ABLIM1 ABTB3 AC003029.1 AC004696.1 AC007639.1 AC008074.1 AC009093.1 AC013461.1 AC021860.1 AC022087.1 AC024270.1
AC025335.1 AC026703.1 AC026740.1 AC040173.1 AC044860.3 AC058791.1 AC058791.2 AC063977.1 AC068587.3 AC069214.1 AC073610.5 AC087385.1 AC090579.1 AC090627.1 AC092214.10 AC093323.3 AC099508.1 AC104698.1 AC110814.1 AC130352.1 AC130454.2 ACACB ACADM ACBD5 ACOT11
ACP5 ACSF2 ACSL1 ACTN4 ACVR1B ADAM8 ADAM9 ADAMDEC1 ADCK2 ADGRE2 ADGRF4 ADGRG6 ADGRL1 ADH6 ADI1 ADK ADNP ADTRP AFF1 AFF3 AFG3L2 AGA AGFG1 AGGF1 AHCYL1
AHNAK AHNAK2 AHR AHRR AIDA AJUBA AK1 AK3 AK4 AKAP1 AKAP5 AKR1B10 AKR1C2 AKR1C3 AKTIP AL133458.1 AL512631.1 AL591684.1 AL844908.5 ALCAM ALDH2 ALDH3A2 ALDH3B2 ALDH4A1 ALOX12B
AMMECR1 AMOTL1 ANAPC5 ANGPT1 ANK3 ANKH ANKRD10 ANKRD11 ANKRD27 ANKRD35 ANKRD46 ANKRD49 ANKRD50 ANKRD55 ANOS1 ANP32A ANPEP ANXA1 ANXA3 ANXA8 ANXA9 AOPEP AP000350.4 AP001372.2 AP002478.1
AP1AR AP1M2 AP1S2 AP3S2 AP5M1 APCDD1 APLP2 APOA2 APOBEC2 APOBEC3G APOL4 APOL6 APP AQP3 AR ARAP3 AREG ARF6 ARG1 ARHGAP23 ARHGAP24 ARHGAP32 ARHGAP4 ARHGAP5 ARHGEF2
ARHGEF26 ARHGEF37 ARHGEF4 ARHGEF5 ARID1B ARL11 ARL5A ARPC3 ARPIN ASAP1 ASAP3 ASRGL1 ATF3 ATF6 ATG2B ATL1 ATL2 ATL3 ATMIN ATOSA ATP13A4 ATP2A3 ATP2B1 ATP6V0A1 ATP6V1B2
ATP6V1C2 ATP8B1 ATP8B4 ATP9A ATXN1 AUTS2 AXL B3GALNT2 B3GNT1 BAG1 BAG5 BAIAP2 BANP BAX BBOX1 BCAP29 BCAT1 BCL11A BCL11B BCL2L1 BCRP2 BDH1 BHLHE41 BICD1 BICD2
BICDL1 BIN2 BIVM BLMH BLNK BLOC1S5 BMERB1 BMP7 BNC2 BNIPL BPIFC BRAP BRMS1L BSPRY BST2 BTG1 BTN2A2 BUB3 C17ORF84 C19orf33 C1orf115 C1orf116 C1ORF134 C1orf198 C1QC
C22orf39 C2CD2 C2orf68 C2orf76 C3AR1 C5orf58 C6orf132 CA12 CA13 CA2 CACHD1 CACNA2D4 CACNB3 CALD1 CALM2 CALML3 CALML5 CAMK1D CAMSAP1 CAMSAP2 CAPNS2 CARD18 CARD19 CARM1 CASK
CASP14 CASP6 CASS4 CASZ1 CAV1 CAV2 CAVIN1 CBFB CBR3 CBY1 CCAR2 CCDC186 CCDC25 CCDC50 CCDC69 CCL22 CCL27 CCND2 CCR1 CCSER2 CD14 CD163L1 CD1D CD2 CD226
CD24P4 CD300LF CD33 CD36 CD44 CD47 CD53 CD5L CD72 CDAN1 CDC14B CDC42 CDC42BPG CDC42EP3 CDC42SE2 CDC50A CDC50B CDCA7 CDCA7L CDCP1 CDH1 CDH20 CDH3 CDHR1 CDKN1C
CDKN2A CDKN2AIP CDR2 CDS1 CDSN CDYL CEACAM21 CEACAM6 CEBPA CELF2 CELSR1 CELSR2 CENPA CEP112 CEP350 CEP43 CEP70 CERS3 CERT1 CFAP20DC CFAP263 CFLAR CHAD CHD1 CHD6
CHD7 CHL1 CHMP3 CHMP4C CHST11 CHST2 CIAPIN1 CKAP4 CKLF CKLF-CMTM1 CKMT1A CLCA2 CLCA4 CLCN5 CLDN1 CLDN4 CLDND1 CLEC2D CLECL1 CLIC2 CLIC4 CLIP2 CLIP4 CLPB CLTB
CLYBL CMPK1 CMSS1 CMTM1 CMTM2 CNIH3 CNKSR3 CNN3 CNOT2 CNOT6 CNPPD1 CNTNAP3B COBLL1 COCH COL13A1 COL21A1 COL5A3 COL6A1 COL8A2 COLGALT2 COMMD2 COPG2 COPRS COQ8A COX11
CPAP CPNE3 CRABP2 CRACDL CREB1 CREG1 CRNDE CROT CRTAP CRTC3 CSRP2 CSTA CSTB CTA-55I10.1 CTDSPL CTNNA1 CTSA CTSC CTSW CTTNBP2 CUL5 CWC27 CWH43 CXADR CXCL14
CXXC5 CYB561 CYB561D1 CYB5B CYB5R3 CYBB CYBRD1 CYP20A1 CYP2C18 CYP2R1 CYP3A5 CYP4B1 CYP4F22 CYRIA CYTH3 CYTH4 DAAM1 DACT3 DAG1 DAPK2 DAPL1 DCAF7 DCBLD2 DCN DCPH1
DCT DDHD2 DDR1 DDX59 DEFB1 DEGS1 DENND11 DENND2C DENND3 DENND5B DENND6A DEPTOR DEXI DGCR2 DGKG DGKH DGKQ DHDDS DHRS11 DHRS13 DHRS9 DHX29 DHX32 DKK3 DLAT
DLEU7-AS1 DLG2 DLG3 DLG5 DLGAP4 DMKN DMXL1 DNAH14 DNAJC16 DNASE1L3 DNMBP DOCK9 DOK4 DOT1L DPEP2 DPF3 DPP4 DPP6 DPP8 DPYSL2 DSC1 DSC3 DSG1 DSG3 DST
DSTN DTNA DTWD2 DTX3 DUOX1 DUSP4 DUT DYNC1LI2 DYNC2H1 DYNC2I1 E2F2 EBI3 EDN3 EEA1 EEF2K EFHD2 EFNA1 EFNA4 EFNA5 EFNB2 EFNB3 EFS EGFR EGLN1 EGLN3
EHD1 EHD2 EHD4 EHF EIF4G3 EIF5B ELF2 ELOVL4 ELOVL6 ELOVL7 EMB EMC1 EML1 EMP1 EMP2 ENAH ENDOD1 ENDOU ENO2 ENO3 ENPP1 ENTPD1 EPAS1 EPB41 EPB41L4A
EPB41L4B EPCAM EPHA1 EPHA4 EPHB4 EPHB6 EPHX2 EPHX3 EPM2A EPPK1 EPS15 EPS8 EPS8L2 ERAP1 ERBB2 ERBB3 ERC1 ERCC1 ERLIN1 ERMP1 ERRFI1 ESRP1 ESRP2 ESRRG ESYT2
ETNK1 ETV5 EVA1C EXOC3 EXOC3-AS1 EXPH5 F11R F12 F2RL1 FAABTP FAAH2 FABP5P11 FABP7 FAIM FAM110C FAM114A1 FAM120C FAM131B FAM149A FAM167A FAM174A FAM177A1 FAM201A FAM241A FAM43A
FAM89B FARP2 FAT1 FBXL16 FBXO3 FBXO4 FBXW2 FCAR FCER1G FCGR1A FEM1B FER FERMT1 FEZ2 FGFBP1 FGFR2 FGFR3 FGR FHIP1A FHL2 FKBP1B FLG FLG2 FLNB FLT1
FLT3 FMNL2 FNBP1L FNDC4 FOLR1 FOXC1 FOXK1 FOXN1 FOXN3 FOXO1 FOXQ1 FRMD6 FUT1 FXYD3 FYN FYRD1 FZD10 FZD4 FZD5 FZD6 FZD7 GAB1 GABBR1 GABPB2 GADD45A
GALNT3 GAN GAPDH GAREM1 GASK1B GATA3 GATB GBA3 GBP6 GCH1 GCNT1 GCSAM GFOD1 GFPT1 GGA2 GGH GGTA1P GHRL GHRLOS GID8 GJA1 GJB2 GJB3 GJB5 GJB6
GKAP1 GLCE GLI4 GLTP GLUL GM2A GNAL GNAO1 GNB5 GNG11 GNG12 GOLGA4 GOSR2 GPATCH2 GPATCH2L GPC1 GPC4 GPC6 GPD1L GPNMB GPR135 GPR155 GPR157 GPR160 GPR171
GPR18 GPR84 GPR87 GPRASP2 GPRIN3 GPSM2 GPX2 GPX3 GRAMD1C GRAMD2A GRHL1 GRHL2 GRHL3 GRM7 GRTP1 GSDMC GSDME GSKIP GSPT1 GSTA3 GSTA4 GSTO1 GTF2IRD1 GUCY1A1 GUCY1B1
H19 H2AJ H2AX H2AZ2 HACD2 HACD3 HAL HARS2 HCAR3 HCFC2 HDAC4 HDAC9 HEBP2 HERC5 HES1 HFE HGSNAT HIF1A HIP1R HIPK3 HIVEP2 HLF HMGB3 HMGCR HMGCS1
HNRNPA2B1 HNRNPUL2 HOMER2 HOOK1 HOPX HOXA7 HOXB2 HOXB6 HOXB7 HR HSDL2 HSP90AB1 HSPB1 HTR7 HTRA2 HYCC2 IBA57 ICA1L ICAM1 ICMT ID4 IDE IDO2 IFI6 IFITM1
IFITM2 IFITM3 IFNGR2 IFT20 IFT57 IGF1R IGFBP3 IGSF3 IKZF2 IL10RB IL13RA1 IL17RA IL20RA IL20RB IL22RA2 IMMP1L INAVA INPP4B INPP5A INPP5F INSR INTS4 INTS5 IPMK IQGAP2
IQSEC1 IQSEC2 IRAK2 IRAK3 IRF6 IRF8 IRF9 IRS1 IRX3 ISG15 ISL1 ISOC1 ISYNA1 ITFG1 ITGA2B ITGA4 ITGA6 ITGAM ITGAV ITGAX ITGB1BP2 ITGB2 ITGB5 ITGB7 ITM2B
ITM2C ITPK1 ITPR1 IVL IVNS1ABP JADE3 JAG1 JAG2 JAK3 JHY JPT1 JPT2 JUN JUP KANK1 KAT2B KATNAL1 KATNBL1 KAZN KCNAB2 KCND3 KCNE3 KCNH7 KCNJ15 KCNN4
KCNQ1 KCNQ1OT1 KCTD1 KCTD11 KCTD15 KCTD3 KDSR KEAP1 KHNYN KIAA1143 KIAA1217 KIAA1549L KIAA1671 KIAA1958 KIF13A KIF13B KIF15 KIF27 KIF9 KIFC2 KIT KLC3 KLF13 KLF3 KLF5
KLF7 KLF8 KLHDC10 KLHDC8B KLHL18 KLHL7 KLK10 KLK11 KLK13 KLK7 KLK9 KLRK1 KMT5B KPNA1 KREMEN1 KRT1 KRT10 KRT13 KRT14 KRT15 KRT16 KRT2 KRT23 KRT31 KRT4
KRT5 KRT6A KRT6B KRT77 KRT78 KRT8 KRT80 KRT9 KRTDAP KYAT3 L3MBTL4 LACC1 LAMB1 LAMB2 LANCL1 LARP1B LAT2 LATS1 LATS2 LAYN LCLAT1 LCP2 LDHB LDLRAD4 LDLRAP1
LGALS1 LGALS12 LGALS3 LGALS7B LGR4 LILRA1 LILRA2 LILRA4 LILRA6 LILRB1 LILRB2 LIMA1 LIMCH1 LIN37 LIN52 LIN7C LINC01547 LINC03019 LIX1L LLGL2 LMO7 LORICRIN LOXL3 LPAR3 LPAR5
LPCAT2 LPGAT1 LPP LRATD1 LRATD2 LRCH3 LRIG1 LRIG3 LRP4 LRPAP1 LRRC1 LRRC25 LRRC8E LRRCC1 LSG1 LSM5 LTB4R LTB4R2 LY6D LY6G6C LY9 LYPD3 LYPD6B LYSMD3 MAB21L3
MAB21L4 MAF MAGI1 MAGT1 MAL2 MALL MAML2 MAN1A2 MAN2A2 MANSC1 MAOA MAP2 MAP3K1 MAP3K2 MAP3K6 MAP4 MAP9 MAPK13 MARCHF3 MARCKS MARS2 MARVELD2 MAST4 MB MBNL1
MCC MCUR1 MDM2 ME1 MEF2A MEF2C MEGF9 MEIS1 MERTK METTL8 MEX3B MEX3D MFAP3L MFSD6 MGAT5 MGST3 MIA3 MIB1 MICALL1 MID2 MIF MIF4GD MILR1 MINK1 MIR1182
MIR1229 MIR21 MIR221 MIR24-1 MIR568 MIR99AHG MLANA MLXIP MMGT1 MMP1 MMP28 MMP9 MNDA MORC2 MORC4 MPP7 MPRIP MPV17L MPZL1 MPZL2 MRTFA MRTFB MSMO1 MSTO1 MTARC2
MTCL1 MTCL2 MTERF2 MTFR1 MTHFD1L MTMR12 MTSS1 MTURN MUC15 MVB12A MXD1 MXRA5 MYADM MYB MYBL1 MYEF2 MYH11 MYH14 MYLIP MYLK MYO5B MYO6 N4BP2L1 NAA30 NAPSB
NAV2 NBL1 NCF1 NCK2 NCKAP1 NCKAP5 NCKIPSD NCOA2 NDC80 NDE1 NDEL1 NDFIP1 NDFIP2 NDN NDRG1 NDRG4 NEBL NECTIN1 NECTIN4 NEDD1 NEDD4L NEDD9 NEFM NEK1 NEK10
NEK6 NENF NEO1 NEURL1B NFAT5 NFIA NFIB NFIC NFIX NFX1 NFYB NIBAN1 NIN NIPA1 NIPAL1 NIPAL4 NKIRAS1 NLRP3 NLRP4 NME1-NME2 NMNAT3 NMT2 NMU NOD2 NOTCH3
NOVA1 NPEPL1 NPTX2 NR3C1 NR4A1 NRARP NRCAM NRP1 NSD1 NSD3 NT5C1B-RDH14 NUAK1 NUAK2 NUDT14 NUDT19 NUP155 NUPR1 OAS2 OASL OBSL1 OCLN OCRL OGA OGT OLFM2
OMA1 OPTN OR2A7 OR2A9P OR52K3P ORMDL3 OSBPL1A OSBPL3 OSBPL6 OTUD4 OVOL1 OVOL2 OXCT1 P2RY1 P2RY14 P2RY2 P3H2 PABIR1 PABPC1L PACSIN3 PADI2 PAFAH1B1 PAIP2B PAK6 PALLD
PALMD PALS2 PAM PANK1 PANK3 PAPSS1 PAQR7 PAQR8 PARD3 PARD6G PARVA PARVB PATJ PAWR PBK PBLD PBRM1 PBX1 PBX3 PCBD2 PCCA PCGF5 PCMT1 PCNX2 PCP4L1
PCYOX1 PDCD4 PDE4DIP PDE7A PDGFA PDGFC PDIA3 PDLIM1 PDPK1 PDS5A PDZD8 PDZK1IP1 PEBP1 PECAM1 PELI2 PELI3 PERP PFKP PFN2 PGAP1 PGAP2 PGAP4 PGM2L1 PGPEP1 PGRMC2
PHACTR1 PHACTR4 PHC3 PHF10 PHGDH PHYH PHYHIP PI3 PI4K2B PIAS2 PIGX PIGZ PIK3AP1 PIK3R2 PINK1 PINX1 PIP4K2A PIP4P2 PITPNA PITPNM3 PITX2 PJVK PKM PKP1 PLA1A
PLA2G3 PLA2G7 PLAAT3 PLAAT4 PLAGL1 PLBD1 PLCG1 PLD1 PLD3 PLEKHA6 PLEKHG1 PLSCR1 PLTP PLXDC2 PLXNA1 PLXNA3 PM20D2 PMEPA1 PNLIPRP3 PNP PNPLA3 POF1B POGLUT2 POLD3 POMP
POU2F2 POU2F3 PPARGC1A PPFIBP1 PPIA PPIC PPL PPM1A PPM1H PPM1L PPM1N PPP1R13L PPP1R14C PPP1R3E PPP2R2C PPP2R3A PPP3CB PPP4R1 PPP4R3B PPP6C PRDX2 PRELID1 PREX1 PRKAR1B PRKCA
PRKCB PRKCD PRKCH PRKCI PRKRA PRMT2 PROCR PROM2 PRPF38B PRR15 PRRG4 PRSS23 PRSS3 PSAT1 PSTPIP1 PTBP2 PTCH1 PTGER3 PTGES PTGS1 PTK6 PTP4A2 PTPDC1 PTPN3 PTPN7
PTPRE PTPRF PTPRZ1 PTX3 PUM1 PVT1 PXDC1 PXYLP1 QARS QPRT QSER1 QTGAL QTMAN RAB10 RAB11A RAB11FIP3 RAB11FIP4 RAB25 RAB27B RAB28 RAB2A RAB33B RAB38 RAB3D RAB3GAP1
RAB3IP RAB40B RAC2 RAD1 RAD50 RAD51 RAI1 RALGAPA1 RALGAPB RALGPS2 RAPGEF4 RAPGEF5 RAPGEFL1 RAPH1 RASAL2 RASD1 RASGRF1 RASSF9 RBM17 RBM8A RBMS2 RBP1 RBP7 RBSN RCAN3
RCBTB2 RCSD1 RDH12 RDH13 RDX REC8 REEP3 REEP5 RETSAT RFC5 RFFL RFLNB RFTN1 RGS16 RHBDL2 RHCG RHOB RHOH RHOT1 RHOV RICTOR RILPL1 RILPL2 RIMKLB RIMS3
RIPK2 RIPK4 RIPOR2 RLIG1 RNASE4 RNASET2 RND3 RNF130 RNF141 RNF152 RNF187 RNF213 RNF24 RNF41 RNF43 RNH1 RNU1-1 ROBO1 ROGDI RORA RP1-170O19.21 RP11-10K16.1 RP11-119D9.1 RP11-164P12.4 RP11-175F9.3
RP11-277L2.2 RP11-357H14.12 RP11-38P22.2 RP11-3O20.1 RP11-404K5.1 RP11-428C6.1 RP11-449M6.1 RP11-480D4.3 RP11-480I12.3 RP11-48O20.4 RP11-597D13.8 RP11-615J4.4 RP11-61L23.2 RP11-705C15.2 RP11-705C15.3 RP11-796E2.4 RP11-798K23.5 RP11-83A16.1 RP11-90D4.2 RP11-94C24.10 RP4-798C17.5 RP5-1007M22.2 RPA1 RPL18A RPL28
RPP25 RPRML RPS15A RPS27 RPS27L RPS6KA1 RPS6KA2 RPS6KL1 RRAGD RRAS2 RRM1 RRN3 RSPH3 RSRC1 RTKN RUNX1T1 RUSC1 RXRB S100A14 S100A16 S100A2 S100A7 S100A8 S100A9 S1PR5
SACK1B SACK1C SACK1D SACK1H SAMHD1 SAMSN1 SAR1B SASH1 SAT1 SATL1 SBSN SC5D SCCPDH SCEL SCLT1 SCMH1 SCN5A SCN9A SCNN1A SCPEP1 SDC1 SDC2 SDC4 SDR16C5 SEC61A2
SEC62 SELENOI SELENOP SEMA3C SEMA3D SEMA3F SEMA6D SEPHS1 SEPTIN10 SEPTIN10P1 SEPTIN8 SERBP1 SERINC4 SERPINA1 SERPINB12 SERPINB13 SERPINB2 SERPINB3 SERPINB4 SERPINB5 SERPINB7 SERPINF2 SERTAD4 SESN3 SESTD1
SETD3 SETD6 SFMBT2 SFN SFRP1 SFT2D1 SFTPD SGMS1 SGPP2 SH2B3 SH2D4A SH3BGRL3 SH3BP4 SH3BP5 SH3D19 SH3GLB1 SH3KBP1 SH3PXD2A SH3RF2 SHE SHMT1 SHTN1 SIDT2 SIGLEC1 SIGLEC11
SIGLEC5 SIGLEC7 SIK3 SIRPB1 SKAP1 SKI SLAIN2 SLAMF7 SLC12A7 SLC12A8 SLC16A10 SLC16A14 SLC16A3 SLC18A2 SLC19A2 SLC20A1 SLC22A23 SLC24A3 SLC25A14 SLC27A2 SLC27A3 SLC29A1 SLC2A1 SLC30A1 SLC39A13
SLC39A2 SLC39A7 SLC39A8 SLC40A1 SLC41A2 SLC43A3 SLC44A1 SLC44A2 SLC48A1 SLC49A4 SLC4A8 SLC5A3 SLC5A6 SLC6A8 SLC6A9 SLC7A5 SLC7A8 SLFN12 SLITRK6 SLK SLPI SMAD1 SMAD2 SMAD3 SMAD5-AS1
SMARCA4 SMIM14 SMURF2 SMYD3 SNAI2 SNAPC4 SNAPC5 SNCAIP SNORD116-21 SNRNP200 SNRNP35 SNURF SNX24 SNX25 SNX29 SNX7 SOBP SOCS3 SORL1 SOS1 SOWAHC SOX21-AS1 SOX4 SOX7 SP6
SPAG16 SPAG6 SPART SPECC1 SPINK2 SPINK5 SPIRE1 SPOPL SPP1 SPRED1 SPRR1A SPRR1B SPRR2A SPRR2B SPRY4 SPSB1 SPTBN1 SPTSSA SQOR SRD5A1 SRGN SRPK1 SRR SRSF7 SRSF8
SSBP2 SSBP3 SSH1 SSPN SSX2IP ST18 ST3GAL6 ST6GALNAC2 STAMBP STAP2 STARD9 STAT1 STC2 STK38 STMN1 STOM STON2 STOX2 STRBP STRN STX4 SULT1E1 SUN1 SUSD4 SVIL
SWAP70 SYDE2 SYNE2 SYNPO TACC2 TAF9B TANC1 TASOR2 TBC1D16 TBC1D20 TBC1D8 TBCA TBCCD1 TBL1X TBX3 TCAF1 TCEA3 TCEAL3 TCF12 TCF19 TCF3 TCF7L2 TCHH TCIRG1 TCP11L2
TEAD1 TEF TENM2 TENT5B TESPA1 TEX11 TEX2 TEX30 TFAP2A TFAP2C TFCP2L1 TFE3 TGFB1 TGFBR3 TGM3 THBD THEMIS2 THRB TIAM1 TIFAB TIMP1 TIMP2 TINCR TJP1 TJP2
TKT TLCD1 TLCD3A TLR2 TLR4 TM4SF1 TMBIM1 TMCC1 TMEM106C TMEM117 TMEM131 TMEM154 TMEM156 TMEM18 TMEM184B TMEM232 TMEM237 TMEM245 TMEM273 TMEM40 TMEM41A TMEM43 TMEM45A TMEM45B TMEM62
TMEM79 TMEM8B TMEM97 TMPRSS11D TMSB15B TMTC3 TNFAIP1 TNFRSF10B TNFRSF10C TNFRSF10D TNFRSF19 TNFRSF25 TNFRSF9 TNFSF10 TNNT1 TOLLIP TOP3A TOPBP1 TP53AIP1 TP63 TPBG TPM2 TPP2 TPPP TPRG1
TPRG1L TRAF3IP3 TRAK1 TRAM1 TRIB2 TRIM16L TRIM22 TRIM24 TRIM29 TRIM6 TRIM7 TRIO TRIP6 TRIQK TRPC6 TSEN54 TSHZ2 TSPAN4 TSPAN5 TSPAN6 TTC22 TTC23 TTC28 TTC39B TTLL12
TTPAL TUBA4A TUBB2A TUBB2B TUBB6 TUFM TUFT1 TUSC1 TWF1 TYRO3 TYRP1 TYSND1 U3 U6 UBA7 UBAC1 UBE2I UBE3C UBN2 UGCG UGT1A1 UGT1A6 UNC5B UNG UPF3A
UPP1 USP1 USP11 USP18 USP27X USP4 USP43 USP49 USP53 USP6NL UTP15 VANGL1 VANGL2 VAV3 VCAM1 VCL VDR VENTX VKORC1L1 VMP1 VNN1 VPS13D VPS18 VPS26B VPS36
VSIG10 VSNL1 VWCE WASF2 WASF3 WBP4 WDR1 WDR47 WDR5 WDR59 WDR81 WEE1 WFDC5 WIPF2 WIPF3 WLS WNT10B WNT5A WSB2 WWC1 WWC3 XG YBX3 YES1 YIF1B
YIPF6 YPEL4 Y_RNA Z82188.1 ZBED2 ZBP1 ZBTB20 ZBTB4 ZBTB41 ZBTB44 ZBTB7B ZBTB7C ZBTB8A ZC3H12C ZC3H12D ZDHHC2 ZEB1 ZEB2 ZFAND3 ZFHX2 ZFHX3 ZFP28 ZFP64 ZFYVE21 ZFYVE26
ZFYVE9 ZHX1 ZIM2 ZMAT3 ZNF12 ZNF148 ZNF185 ZNF202 ZNF25 ZNF250 ZNF256 ZNF264 ZNF33B ZNF343 ZNF345 ZNF347 ZNF362 ZNF367 ZNF395 ZNF398 ZNF414 ZNF439 ZNF443 ZNF483 ZNF507
ZNF542P ZNF544 ZNF557 ZNF567 ZNF568 ZNF618 ZNF626 ZNF641 ZNF662 ZNF677 ZNF703 ZNF710 ZNF711 ZNF717 ZNF750 ZNF770 ZNF777 ZNF786 ZNF91 ZNF93 ZNRF1 ZSCAN18 ZSWIM7 ZXDB ZYG11B
ZYX

Signature: Immune_Allen10_2900genes
SuppTable 1. LCH CD207 vs Control Skin CD207 - Expression Array Results (LCH CD207/Skin CD207). Langerhans cell histiocytosis (LCH) is a rare disease characterized by heterogeneous lesions containing CD207+ Langerhans cells (LCs) and lymphocytes that can arise in almost any tissue and cause significant morbidity and mortality. After decades of research, the cause of LCH remains speculative. Results from this study support a model of LCH pathogenesis in which lesions do not arise from epidermal LCs but from accumulation of bone marrow-derived immature myeloid dendritic cells that recruit activated lymphocytes. 
